Gene set: Chancroid
Species: Homo sapiens
Database: Enrichr library Rare Diseases AutoRIF Gene Lists
Set type: genes associated with a disease
Resource: https://amp.pharm.mssm.edu/geneshot/

Genes (78):
SRI, CLU, CCR5, FGG, KY, G6PD, MIF, CTAGE1, IL10, GAL, DERL2, IL18, CXCR4, GAN, LEPR, IFNAR2, CXCL12, CD4, CARS1, SYVN1, PIP, MTR, MLN, MPL, FOXP3,
CCL5, DERL1, HIRA, TEC, CPE, CCL21, C9, MCC, HBD, PALM, C3, KIT, SRC, HGS, PTPN18, OMP, CCR10, ADO, PAM, CD14, CCL4, CSK, SELL, INA, HP,
POMC, CASP3, HCK, CD27, CFP, APCS, APC, TLR4, CD69, MSC, CCR7, TLR9, IL13, NLRP3, LYN, CCL27, CCR4, BID, CDT1, MYD88, CASP1, C6, TNF, RELA, CD5,
RHO, MARS1, AFP
